Organism: Drosophila melanogaster
Source: FlyEnrichr library GO Biological Process GeneRIF
Set type: genes linked to the term through PubMed papers that mention both

Genes (10):
192347, 34884, AGO1, brk, mago, mei-P26, Pfas, tor, tsl, tsu

Set: oocyte fate determination (GO:0030716)
